Organism: Mus musculus
Source: MSigDB 2026.2.Mm, GO biological process

Members (132):
- Grin2b (glutamate receptor, ionotropic, NMDA2B (epsilon 2))
- Ghsr (growth hormone secretagogue receptor)
- Abat (4-aminobutyrate aminotransferase)
- Snap25 (synaptosomal-associated protein 25)
- Chrna6 (cholinergic receptor, nicotinic, alpha polypeptide 6)
- Cnr1 (cannabinoid receptor 1)
- Adra2c (adrenergic receptor, alpha 2c)
- Ace2 (angiotensin converting enzyme 2)
- Slc22a16 (solute carrier family 22 (organic cation transporter), member 16)
- Syt1 (synaptotagmin I)
- Cxcl12 (C-X-C motif chemokine ligand 12)
- Chrm5 (cholinergic receptor, muscarinic 5)
- Agt (angiotensinogen)
- Slc15a1 (solute carrier family 15 (oligopeptide transporter), member 1)
- Homer2 (homer scaffolding protein 2)
- Sdhd (succinate dehydrogenase complex, subunit D, integral membrane protein)
- Syt7 (synaptotagmin VII)
- Avpr1b (arginine vasopressin receptor 1B)
- Tacr2 (tachykinin receptor 2)
- Slc6a1 (solute carrier family 6 (neurotransmitter transporter, GABA), member 1)
- Rab3gap1 (RAB3 GTPase activating protein subunit 1)
- Ptger2 (prostaglandin E receptor 2 (subtype EP2))
- Crh (corticotropin releasing hormone)
- Grm5 (glutamate receptor, metabotropic 5)
- Rgs4 (regulator of G-protein signaling 4)
- Slc36a2 (solute carrier family 36 (proton/amino acid symporter), member 2)
- Itgb1 (integrin beta 1 (fibronectin receptor beta))
- Nr3c1 (nuclear receptor subfamily 3, group C, member 1)
- Slc12a2 (solute carrier family 12, member 2)
- Septin2 (septin 2)
- Trh (thyrotropin releasing hormone)
- Slc18a3 (solute carrier family 18 (vesicular monoamine), member 3)
- Snca (synuclein, alpha)
- Dtnbp1 (dystrobrevin binding protein 1)
- Htr1b (5-hydroxytryptamine (serotonin) receptor 1B)
- Pink1 (PTEN induced putative kinase 1)
- Drd2 (dopamine receptor D2)
- Slc44a1 (solute carrier family 44, member 1)
- Ptgs2 (prostaglandin-endoperoxide synthase 2)
- Cacna1a (calcium channel, voltage-dependent, P/Q type, alpha 1A subunit)
- Ptger3 (prostaglandin E receptor 3 (subtype EP3))
- Ntsr1 (neurotensin receptor 1)
- Slc18a1 (solute carrier family 18 (vesicular monoamine), member 1)
- Slc7a5 (solute carrier family 7 (cationic amino acid transporter, y+ system), member 5)
- Syt11 (synaptotagmin XI)
- Htr6 (5-hydroxytryptamine (serotonin) receptor 6)
- Adora3 (adenosine A3 receptor)
- Agtr2 (angiotensin II receptor, type 2)
- Slc44a2 (solute carrier family 44, member 2)
- Psen1 (presenilin 1)
- Npy5r (neuropeptide Y receptor Y5)
- Il1rn (interleukin 1 receptor antagonist)
- Slc7a8 (solute carrier family 7 (cationic amino acid transporter, y+ system), member 8)
- Kcnb1 (potassium voltage gated channel, Shab-related subfamily, member 1)
- P2rx7 (purinergic receptor P2X, ligand-gated ion channel, 7)
- Kcna2 (potassium voltage-gated channel, shaker-related subfamily, member 2)
- Flvcr2 (feline leukemia virus subgroup C cellular receptor 2)
- Flvcr1 (feline leukemia virus subgroup C cellular receptor 1)
- Crhr2 (corticotropin releasing hormone receptor 2)
- Grm2 (glutamate receptor, metabotropic 2)
- Per2 (period circadian clock 2)
- P2ry12 (purinergic receptor P2Y, G-protein coupled 12)
- Chrnb2 (cholinergic receptor nicotinic beta 2 subunit)
- Aqp9 (aquaporin 9)
- Prkcb (protein kinase C, beta)
- Th (tyrosine hydroxylase)
- Slc17a8 (solute carrier family 17 (sodium-dependent inorganic phosphate cotransporter), member 8)
- Slc38a3 (solute carrier family 38, member 3)
- Lep (leptin)
- Chrna4 (cholinergic receptor, nicotinic, alpha polypeptide 4)
- Il1b (interleukin 1 beta)
- Grm7 (glutamate receptor, metabotropic 7)
- Sv2a (synaptic vesicle glycoprotein 2a)
- Oprk1 (opioid receptor, kappa 1)
- Dpysl2 (dihydropyrimidinase-like 2)
- Rgs2 (regulator of G-protein signaling 2)
- Arl6ip1 (ADP-ribosylation factor-like 6 interacting protein 1)
- Adora1 (adenosine A1 receptor)
- Arl6ip5 (ADP-ribosylation factor-like 6 interacting protein 5)
- Adra2a (adrenergic receptor, alpha 2a)
- Myo5a (myosin VA)
- Slc43a2 (solute carrier family 43, member 2)
- Htr2c (5-hydroxytryptamine (serotonin) receptor 2C)
- Hrh3 (histamine receptor H3)
- Tnf (tumor necrosis factor)
- Slc43a1 (solute carrier family 43, member 1)
- Pcp4 (Purkinje cell protein 4)
- Gck (glucokinase)
- Sncg (synuclein, gamma)
- Gabbr1 (gamma-aminobutyric acid type B receptor subunit 1)
- Stx1a (syntaxin 1A (brain))
- Rtn4 (reticulon 4)
- Rhag (Rh associated glycoprotein)
- Slc18a2 (solute carrier family 18 (vesicular monoamine), member 2)
- Stxbp1 (syntaxin binding protein 1)
- Plcd1 (phospholipase C, delta 1)
- Slc6a14 (solute carrier family 6 (neurotransmitter transporter), member 14)
- Entpd1 (ectonucleoside triphosphate diphosphohydrolase 1)
- Ptgs1 (prostaglandin-endoperoxide synthase 1)
- Arg2 (arginase type II)
- Htr1a (5-hydroxytryptamine (serotonin) receptor 1A)
- Grik1 (glutamate receptor, ionotropic, kainate 1)
- Avp (arginine vasopressin)
- Crhr1 (corticotropin releasing hormone receptor 1)
- Hc (hemolytic complement)
- Chrna7 (cholinergic receptor, nicotinic, alpha polypeptide 7)
- P2ry1 (purinergic receptor P2Y, G-protein coupled 1)
- Cltrn (collectrin, amino acid transport regulator)
- Ddc (dopa decarboxylase)
- Chga (chromogranin A)
- Drd3 (dopamine receptor D3)
- Arhgef11 (Rho guanine nucleotide exchange factor 11)
- Adora2a (adenosine A2a receptor)
- Adora2b (adenosine A2b receptor)
- Avpr1a (arginine vasopressin receptor 1A)
- Oprl1 (opioid receptor-like 1)
- Slc22a2 (solute carrier family 22 (organic cation transporter), member 2)
- Rab3a (RAB3A, member RAS oncogene family)
- Arg1 (arginase, liver)
- Kmo (kynurenine 3-monooxygenase)
- Syt4 (synaptotagmin IV)
- Htr2a (5-hydroxytryptamine (serotonin) receptor 2A)
- Oxtr (oxytocin receptor)
- Prkg1 (protein kinase, cGMP-dependent, type I)
- Chrna3 (cholinergic receptor, nicotinic, alpha polypeptide 3)
- Slc38a2 (solute carrier family 38, member 2)
- Oxt (oxytocin)
- Cartpt (CART prepropeptide)
- Grk2 (G protein-coupled receptor kinase 2)
- Aqp8 (aquaporin 8)
- Cck (cholecystokinin)
- Pnoc (prepronociceptin)

Gene list: GOBP_AMINE_TRANSPORT
amine transport
Exact source: GO:0015837
